Organism: Mus musculus
Source: RegNetwork

Targets (344):
Kcnh1, Ugcg, Ythdf2, Capn12, Ets1, Stau2, Brd10, Socs5, Igdcc4, Kalrn, Hmbox1, Cnppd1, Hace1, Tead1, G3bp2, Ramp3, Pcsk5, B4galt2, Sh3pxd2a, Casq2, Med12l, Snx13, Csk, Speer4a1, Synj1,
Nr5a2, Bcl3, Pdp1, Sox6, Aldob, Mau2, Nudt13, Acot4, Sec31b, Mark2, Fggy, Lin7c, AI836003, Entpd7, Bloc1s2, Slc16a2, Myot, Prkar2a, Mtrr, Cnot9, Dctn1, Tmod3, Map3k8, Usp48, Syt9,
Ift57, Grxcr2, Plk3, Acsm5, Emd, Lamp2, Plag1, Sinhcaf, Fndc3b, Bcl11b, Meis1, Cdip1, Ints6, Map2k7, Unc5d, Zfp644, Acvr1, Tmem51, Trim39, Sgpp1, Clec4a2, Cep170, Ptpdc1, Dvl2, Abcd3,
Tiam2, Snrk, Thbs3, Ldb1, Mylip, Mras, Akap11, Nsg2, Socs7, Klri2, Gpc6, Nufip2, Guf1, Phf12, Zfp90, Lepr, Stk38, Etv1, Psg27, Eya3, Dcun1d4, Fmn2, Slc30a9, Rapgef4, Nr3c2,
Tnc, Dixdc1, Pten, Apoa5, Arrdc2, Noct, Pias1, Nfib, Braf, Zfp606, Gpalpp1, Ppm1d, Usp33, Psg22, Rps6kb1, Ocm, Pfn1, Prom1, Col27a1, Marchf6, Srgap1, Srgap3, Galnt4, Ppfia2, Akirin2,
Itpripl2, Snw1, 4631405J19Rik, Pon2, Tmem215, Pax6, Gsg1l, Mylk, Kcnh2, Wdr45, Zfp148, Arrdc3, Nwd2, Rheb, Tjp2, Ski, Sh2d2a, Pcnp, Traf3, Tcp11l2, Nr4a2, Npas4, Tspoap1, Tasp1, Ptprj,
Neurog2, Arl15, Sertad2, Srsf1, Clcn4, Akap10, Six4, Timp3, Adam10, Bcl2, Creb5, Ankrd17, AF529169, Cttnbp2, Hmga2, Igf2, Armcx3, Copa, Fzd5, Atp13a3, Gm867, Hjv, Tiprl, Syngr2, Epc1,
Arrb2, Zw10, Ei24, Slc30a6, Api5, Cyp19a1, Nyx, Rab5b, E2f2, Saraf, Nr1h4, Zfp2, Dach1, Hif1an, Esrra, Prpf40a, Ankrd69, Bdnf, Sestd1, BC017158, Rc3h2, Dmrtc2, Ing3, Prdm1, Fgfbp1,
Sall1, Col7a1, Pakap, Psg28, Kansl1, Eya2, Abl2, Ube2d3, Golm2, Ubap1, Zswim5, Ptpn2, Relch, Sgk3, Gbf1, Dguok, Dock4, Wdr37, Psg17, Sgk1, Map3k13, Cbln2, Klhdc3, Trpc1, BC057079,
Kctd6, Ubac2, Pprc1, Ubp1, Abcb7, Gabrg2, Grb7, Hycc1, Ywhah, Atp6v0e2, Pik3r3, Rictor, Phf20l1, Igf2bp1, Chfr, Mxi1, Myzap, Bpifb9a, Dlx3, Cap2, Heph, E2f7, Hmgcr, Slc22a23, Nkx2-1,
Rnf227, Trp53inp2, Rasd1, Ankrd11, Acap2, Add3, Nova1, Slitrk5, Smim14, Tada2a, Nr1d2, Bhlhe22, Sec22b, Akt3, Arhgef15, Mak16, Efemp1, Trhde, Ppp1r9a, Cdc42bpg, Pgm2, Ly6h, Dtna, Camk2g, Spin4,
Jade2, Nsd3, Mapk1ip1l, Wwp1, Akap9, Chd4, Fam91a1, Gxylt1, Igf1, Sdc4, Rev3l, Ranbp17, Ppp5c, Speer4d, Whr1, Hhip, Kcnc4, Oxr1, Dcun1d5, Ark2n, Kctd10, Cd320, Dnmt3b, Tram1, Rab1b,
Sema3a, Pkd2l2, Gabpb2, Sucla2, Arhgap12, Cers2, Zfp711, Sc5d, Ehf, Pfn2, Chm, Dlat, Rnf152, Dennd6a, Gabra6, Cmya5, Nr3c1, Znrf1, Sos1, Oaz2, Maf, Spout1, Anks1, Rfxank, Ncor1,
Gm4952, Galnt7, Eif4e3, Clpsl2, Slc38a2, Cmtm3, Tbc1d32, Gda, Tmcc1, Nme4, B4galt3, Matcap1, Adm, Slc15a2, Psmd2, St8sia4, Fam53a, Tnrc6b, Satb2

Regulator: mmu-miR-365-3p
